Organism: Caenorhabditis elegans
Source: WormBase anatomy annotations

Genes expressed here (7):
- ten-1 (EGF-like domain-containing protein;Teneurin-1;Tox-GHH domain-containing protein): WBPaper00025239
- hcp-3 (Histone H3-like centromeric protein hcp-3): uncertain, WBPaper00005281
- elt-6 (Transcription factor elt-6): WBPaper00040986; WBPaper00004833
- nhr-2 (Nuclear hormone receptor family member nhr-2): uncertain, WBPaper00002779
- cnd-1 (Neurogenic differentiation factor 1): WBPaper00040986; WBPaper00031983
- egl-18 (Putative transcription factor egl-18): WBPaper00004833
- hlh-2 (Helix-loop-helix protein hlh-2): WBPaper00002826

Genes expressed here: WBPaper00040986 (24):
C25D7.10, cdc-5L, ceh-21, ceh-36, ceh-41, ceh-43, cep-1, dhhc-10, dsl-1, egl-27, eor-1, fkh-4, gadr-1, lin-26, lsy-27, madf-10, myrf-2, nhr-23, pbrm-1, pha-4, R144.3, saeg-2, sup-37, swsn-7

Structure: ABplppapa
embryonic cell
Identifier: WBbt:0006091
Parent terms: is a embryonic cell
